Organism: Dictyostelium discoideum
Source: Gene Ontology annotations
Aspect: molecular function
Evidence codes: IBA biological aspect of ancestor; IEA electronic annotation

Genes annotated directly (1):
- DDB_G0275593 (hypothetical protein): enables, IEA; IBA

GO term: nitronate monooxygenase activity
Catalysis of the reaction: ethylnitronate + O2 = acetaldehyde + nitrite.
Identifier: GO:0018580
Synonyms: nitronate:oxygen 2-oxidoreductase (nitrite-forming) activity
Parent terms: is a oxidoreductase activity, acting on single donors with incorporation of molecular oxygen, incorporation of one atom of oxygen (internal monooxygenases or internal mixed function oxidases)
